Phenotype: decreased susceptibility to kidney reperfusion injury
Species: Mus musculus
Database: Mouse Genome Informatics, Mammalian Phenotype annotations of single-gene genotypes
Description: a diminished likelihood or extent of damage to the kidney when the blood supply is restored after a period of ischemia
Identifier: MP:0004042
Synonyms: decreased susceptibility to renal ischemia/reperfusion injury; increased resistance to kidney reperfusion injury; reduced susceptibility to kidney reperfusion injury
Parent terms: is a abnormal susceptibility to kidney reperfusion injury; is a decreased susceptibility to injury

Genes whose perturbation gives this phenotype (19):
- Adora3 (adenosine A3 receptor): Adora3<tm1Jbsn>/Adora3<tm1Jbsn> PMID:12388399
- Ccr2 (C-C motif chemokine receptor 2): Ccr2<tm1Mae>/Ccr2<tm1Mae> PMID:18843253
- Cd300lb (CD300 molecule like family member B): Cd300lb<tm1Toki>/Cd300lb<tm1Toki> PMID:20566714
- Cd44 (CD44 antigen): Cd44<tm1Mak>/Cd44<tm1Mak> PMID:15901765
- Colec11 (collectin sub-family member 11): Colec11<tm1Lex>/Colec11<tm1Lex> PMID:27088797
- Cx3cr1 (C-X3-C motif chemokine receptor 1): Cx3cr1<tm1Litt>/Cx3cr1<tm1Litt> PMID:18843253
- Gucy2g (guanylate cyclase 2g): Gucy2g<tm1Rbya>/Gucy2g<tm1Rbya> PMID:18199799
- Il1r1 (interleukin 1 receptor, type I): Il1r1<tm1Imx>/Il1r1<tm1Imx> PMID:9555664
- Mep1b (meprin 1 beta): Mep1b<tm1Bond>/Mep1b<tm1Bond> PMID:18172000
- Mir21a (microRNA 21a): Mir21a<tm1.1Sho>/Mir21a<tm1.1Sho> PMID:22344686
- Myd88 (myeloid differentiation primary response gene 88): Myd88<tm1Aki>/Myd88<tm1Aki> PMID:17475853
- Nos2 (nitric oxide synthase 2, inducible): Nos2<tm1Mrl>/Nos2<tm1Mrl> PMID:10484522
- Parp1 (poly (ADP-ribose) polymerase family, member 1): Parp1<tm1Zqw>/Parp1<tm1Zqw> PMID:15494543
- Serpina3k (serine (or cysteine) peptidase inhibitor, clade A, member 3K): Serpina3k<em1(IMPC)J>/Serpina3k<em1(IMPC)J> PMID:37175519
- Smad3 (SMAD family member 3): Smad3<tm1Par>/Smad3<tm1Par> PMID:21525133
- Thbs1 (thrombospondin 1): Thbs1<tm1Hyn>/Thbs1<tm1Hyn> PMID:16294224
- Tlr2 (toll-like receptor 2): Tlr2<tm1Aki>/Tlr2<tm1Aki> PMID:16167081; Tlr2<tm1Kir>/Tlr2<tm1Kir> PMID:17475853
- Tlr4 (toll-like receptor 4): Tlr4<tm1Aki>/Tlr4<tm1Aki> PMID:18974879
- Wdr83 (WD repeat domain containing 83): Wdr83<tm1Guwo>/Wdr83<+> PMID:19726548
